lateral mesodermal cell differentiation
Gallus gallus, Gene Ontology annotations

The process in which a relatively unspecialized cell acquires the specialized features of a lateral mesoderm cell.

Identifier: GO:0048371
Synonyms: lateral mesoderm cell differentiation; lateral plate mesoderm cell differentiation; lateral plate mesodermal cell differentiation
Parent terms: is a mesodermal cell differentiation; part of lateral mesoderm formation
Aspect: biological process
Evidence codes: IEA electronic annotation

Genes annotated directly (1):
- TAF10 (TATA-box binding protein associated factor 10): involved in, IEA
